Organism: Homo sapiens
Source: miEAA, NPInter mature

microRNAs (1):
hsa-miR-106a-3p

microRNA set: RP11-113K21.5
